white sponge nevus
Danio rerio, Alliance of Genome Resources disease annotations

A skin disease characterized by a defect in the normal process of keratinization of the mucosa.

Identifier: DOID:0050448
Synonyms: hereditary mucosal leukokeratoses; hereditary mucosal leukokeratosis; white sponge nevus of Cannon
Parent terms: is a Genetic Skin Diseases
Child terms with annotated genes: white sponge nevus 1 (3); white sponge nevus 2 (7)
Evidence codes: IEA electronic annotation

Associated genes (11):
- cyt1 (type I cytokeratin, enveloping layer): implicated via orthology, IEA based on Krt13 (Mmu)
- cyt1l (type I cytokeratin, enveloping layer, like): implicated via orthology, IEA based on Krt13 (Mmu)
- krt15 (keratin 15): implicated via orthology, IEA based on Krt13 (Mmu)
- krt17 (keratin 17): implicated via orthology, IEA based on Krt13 (Mmu)
- krt5 (keratin 5): implicated via orthology, IEA based on Krt4 (Mmu)
- krt8 (keratin 8): implicated via orthology, IEA based on Krt4 (Mmu)
- krt91 (keratin 91): implicated via orthology, IEA based on Krt13 (Mmu)
- krt92 (keratin 92): implicated via orthology, IEA based on Krt13 (Mmu)
- krt96 (keratin 96): implicated via orthology, IEA based on Krt13 (Mmu)
- krt97 (keratin 97): implicated via orthology, IEA based on Krt13 (Mmu)
- zgc:158846 (zgc:158846): implicated via orthology, IEA based on Krt4 (Mmu)
